Organism: Homo sapiens
Source: DisGeNET, curated associations
Class: Disease or Syndrome

Associated genes (4):
- SOD1 (superoxide dismutase 1): score 0.30; CTD; 1 papers
- VIM (vimentin): score 0.30; CTD; 1 papers
- PNPLA6 (patatin like domain 6, lysophospholipase): score 0.30; CTD; 2 papers
- PRDX3 (peroxiredoxin 3): score 0.30; CTD; 1 papers

Disease: Anterior Horn Cell Disease
UMLS: C0154681
